PD089658
Homo sapiens, Probes & Drugs

Targets (9):
- CHRNA1 (cholinergic receptor nicotinic alpha 1 subunit): cellular pActivity 7.77
- CHRNA3 (cholinergic receptor nicotinic alpha 3 subunit): cellular pActivity 8.51
- CHRNA4 (cholinergic receptor nicotinic alpha 4 subunit): cellular pActivity 7.66
- CHRNB1 (cholinergic receptor nicotinic beta 1 subunit): cellular pActivity 7.77
- CHRNB2 (cholinergic receptor nicotinic beta 2 subunit): cellular pActivity 7.72
- CHRNB4 (cholinergic receptor nicotinic beta 4 subunit): cellular pActivity 7.66
- CHRND (cholinergic receptor nicotinic delta subunit): cellular pActivity 7.77
- CHRNG (cholinergic receptor nicotinic gamma subunit): cellular pActivity 7.77
- SLC6A2 (solute carrier family 6 member 2): cellular pActivity 4.85
